# succinyl-CoA binding

Organism: Homo sapiens
Source: Gene Ontology annotations
Aspect: molecular function
Evidence codes: IEA electronic annotation; ISS sequence or structural similarity

Binding to succinyl-CoA, an omega-carboxyacyl-CoA having succinoyl as the S-acyl component.

Genes annotated directly (1):
- NME1 (NME/NM23 nucleoside diphosphate kinase 1): enables, ISS; IEA

Identifier: GO:0120226
Synonyms: succinyl-coenzyme A binding
Parent terms: is a acyl-CoA binding
